Gene list: STUB1
Species: Homo sapiens
Database: Harmonizome dataset Pathway Commons Protein-Protein Interactions
Description: STIP1 homology and U-box containing protein 1, E3 ubiquitin protein ligase. This gene encodes a protein containing tetratricopeptide repeat and a U-box that functions as a ubiquitin ligase/cochaperone. The encoded protein binds to and ubiquitinates shock cognate 71 kDa protein (Hspa8) and DNA polymerase beta (Polb), among other targets. Mutations in this gene cause spinocerebellar ataxia, autosomal recessive 16. Alternative splicing results in multiple transcript variants. There is a pseudogene for this gene on chromosome 2. [provided by RefSeq, Jun 2014] (NCBI Entrez Gene Database, 10273)
Link: http://www.ncbi.nlm.nih.gov/gene/10273
Set type: interacting protein
Association: protein-protein associations from low-throughput or high-throughput protein-protein interaction data
Measurement: association by data aggregation

Genes (789):
NOS1, CYP3A4, STAT2, TUBA1C, PI4KA, SMC4, HIF1A, PRKN, SKP2, VAMP3, RCN2, SYNGR1, ATP5F1A, ARL8A, H1-6, YWHAH, MAP3K11, WBP2, UBB, SNRPF, EDC3, HSPB1, RAB6A, YME1L1, RAD23A,
PRR14L, TUBA1A, YBX1, EMD, GTF3C3, SH3BGRL, PDLIM7, DNAJB12, XPOT, MICOS13, PDRG1, STT3A, PPP2R5E, TFRC, PPP2R5C, RPS27, SOD1, RNF7, GANAB, GTF3C6, TM9SF2, NOS2, SLC25A19, RPSA, FOXD4L6,
TMEM205, MLF1, PGRMC2, SLC25A21, SLC25A4, FBXO24, KHDRBS1, RAB14, CDK12, SNAI2, DYRK1B, TUBB6, HSD17B12, PHLDB1, LARS1, RPL4, IKBKB, ATAD3A, UBE2E1, UBA52, TRAFD1, CFLAR, RHOT1, EIF4A1, URI1,
NF2, AIP, SLC25A1, MAP3K5, SLC25A5, CDK20, STAT1, FKBP8, MOV10, MGME1, CHD4, ERLIN2, HEATR1, NUCLEOLIN, S100A2, NSRP1, GATAD2A, CCT5, RPL23A, SEM1, PSMD6, ATCAY, PATJ, DNAJB1, RPL26,
EIF2S1, RPL35, TOMM34, CCT3, PARVA, COPB1, NRF1, RPS6, MIF, PELO, RPL7, AGO1, MCF2, RSU1, UNC45A, EEF1G, KPNA2, FLII, THOC2, ZNG1F, IRAK1, CLPP, RPS14, FOXP3, KRTCAP2,
DPM1, CCT4, SRSF2, DNAJC11, RPL24, IMMT, LETM1, HSF2, ATXN10, SMYD3, DNAJB11, SKP1, SMAD3, HUS1B, CDC37L1, RBBP7, NOX5, HNRNPF, UPF1, NUDC, TMOD4, PRKCI, NPEPPS, ATP1A1, MLF2,
GUCY1A1, POLR2B, LLGL1, SLC25A10, ARRB1, REC8, STIP1, HADHA, TUBB, GHR, TMED10, CNOT6, CDK11A, YWHAQ, BAG2, HSPA1B, NDUFA5, AR, STOML2, PLCE1, TIMMDC1, ATP5MK, ACOT8, PAICS, SYNJ2BP,
CHCHD6, RAB1B, MAP3K14, SDF4, NDUFAF4, USP7, GCDH, ATP5PF, CDK18, MBD3, PSMD3, DNAJA2, ERBB2, PHKA2, HADHB, LMAN2, UBL4A, ENDOG, KLHL38, SLC25A18, SMG5, SLC7A5, RAD54L2, ATP2A2, DRD4,
CLPB, PSMD14, CHCHD3, ATP5PB, MAGED2, CD93, RPL8, RPL5, YAP1, VKORC1, PARD6B, AMOTL1, UBE2C, CALM1, RPAP3, TMX1, SYNE2, LIMS1, POLB, RAB11A, MAD2L1, ESR1, BCR, NDUFA8, SSR3,
TMEM109, POT1, MYC, ERCC3, TEAD3, MMS19, UBE2N, RUVBL2, UBE2E3, LZTR1, GCN1, OLA1, VCP, ATP5PD, HNRNPM, ASB10, AFG3L2, RPL21, TAB2, RPL27, TRABD, PSMD4, UBE2V2, HDAC6, HNRNPD,
SF3B3, MTR, VHL, TOMM70, DCP1A, CAD, SUMO2, CDC42EP1, TNPO3, UBE2S, VDAC1, YWHAG, SPTLC1, TTC9C, FANCI, UQCRC1, TUBB2A, ERC1, CCDC117, ST13, NUDCD3, CFL1, PSMD2, SLC1A5, FLYWCH2,
ZC3H15, TUBAL3, ARAF, TECR, BAG1, HSF1, USP19, ABL2, PTRH2, RPLP0, FAM162A, LARP4B, RAD23B, LATS1, RPL6, GID8, CCDC85C, TUBB4B, ECPAS, PFN1, SLC25A33, TAL1, ATP5F1C, FBXO27, LTN1,
CCDC124, PTPN14, PPP6C, STAT3, SMURF1, NADSYN1, PHGDH, COPG2, BZW2, PPP6R3, SEC23A, IPO7, OSBPL8, MYOCD, GPR37, CLN6, NUDCD2, HSPA4, ACACA, UBE2V1, SACM1L, COX6C, EPRS1, AMOT, SCO2,
KLHL29, CUL2, CCDC47, LIMS2, FASN, TERT, ATXN1, FAM186B, CEP97, RPL3, TAGLN2, PPP2R1A, RPN2, SULT1A1, UBE2W, SIM2, S100A6, HSPA6, RHBDD2, CSE1L, SRPRB, UBE2Q1, GLMN, RPS7, C3,
EPM2A, USP49, HAX1, PSMC6, DNM3, CDK4, S100P, PPID, MET, SMAD1, BMPR1B, VDAC2, IKBKG, EPAS1, KATNA1, HSPB8, CPVL, ATP5PO, POLDIP2, PPP5C, ATXN3, RAB10, LAMP1, CFTR, JOSD1,
KCNQ4, SNRNP200, RHOT2, RAB5C, SLC12A3, LAGE3, CACYBP, NDUFS3, NQO1, RPL36, AKT1, HACL2, CNNM3, SMARCD2, NDUFS7, XPO1, PRKCZ, NDUFA13, DHCR7, SLC25A22, FBXO2, CUL5, AHCYL1, BCAP31, POLR2E,
NAP1L1, HSPH1, GUCY1B1, UBE2D3, COXFA4, TTC4, EGFR, MARS1, VIM, UBE2E2, AXL, CYB5R3, SV2A, MAP3K3, POLR2H, PPP2CA, PABPC1, MAT2A, GNB4, ATP5MG, TUBB3, SLC25A12, RPLP1, TARS2, MEN1,
MTA1, SSR1, NR3C2, TP53BP2, SLC3A2, DNAJC13, PTEN, LONP1, MOS, XRCC6, RAB21, DNAJB4, FAR1, ATP1B3, RFC3, AP1G1, MKKS, COPA, GIGYF1, SEC24C, TINF2, NUP98, TUBB2B, MAPT, CCT2,
TERF1, CTTN, MST1R, FOXK2, SNCA, SRXN1, DHRS7, TFDP3, DNAJC7, SFXN1, CTBP2, AUP1, PHKA1, CLCN2, PARP1, UFL1, RPL23, BZW1, LIN7C, COX17, ERP44, FER, RPS28, RUNX1, SMAD2,
CHUK, YWHAZ, KCNH2, LRPPRC, EIF4E, AHSA1, CEPT1, OSGEP, VAPA, PCBP1, DAXX, NTPCR, SLC25A11, SLC37A4, GLUD1, CCT6A, RELA, MCM5, CD4, JOSD2, PHB1, XPO5, ALYREF, RPLP2, BAG5,
SMC1A, RANBP9, RPL22, TP53, RAF1, PSMD1, FAF2, TGFBR1, RPS27A, ILK, SMAD4, ERBIN, ZMPSTE24, CHP1, MALT1, LRRK1, UBE2D2, MLLT11, TXN, SEC22B, FOXK1, BSG, LYPLAL1, TMPO, PFKP,
HACD3, NUP93, EEF1B2, ELOB, TXLNG, DNAJC5, PSMC2, BAG6, TRIM28, IMPDH2, UBR2, YWHAB, RPL31, EFTUD2, DDOST, TNPO1, PACRG, SMC3, CDK1, RANBP1, DDX6, NR3C1, TLR4, SRC, EIPR1,
ATXN2L, FANCD2, SLC25A3, RPS3A, RBBP4, TRAF2, CANX, PSME3, AMOTL2, DDB1, RPL18, RUNX2, MAIP1, PNKD, LMAN1, MTA2, CLPX, ALG1, ABHD12, HSPA1L, GABRB1, SLC25A6, RUVBL1, FKBPL, HNRNPDL,
HSPA2, SEC61B, ASB4, CDIPT, TIMM50, PPP2R1B, PSMC5, CCT7, PRPF8, CYP2E1, M6PR, RPL13, IFIH1, SIRT6, CLTA, DAD1, HSPA4L, GET4, XRCC5, AMBRA1, PARK7, PRKDC, TIMM10, TMEM33, MAX,
RPN1, RPS4X, SENP3, PARD6G, TNPO2, GNB3, H1-1, MAGED1, HSPD1, ELOC, DNAJA3, SLC16A1, GUCY1A2, DNAJC9, DNAJA1, DHRS7B, GIGYF2, AURKB, PGRMC1, ESYT2, SLC2A1, SEC61A1, PCNA, AHR, ZNF568,
HIGD1A, ACTB, DRG1, PTGES3, RAPGEF6, UQCRC2, E2F1, TERF2, AGK, SMAD5, TUBB4A, PGR, NUP205, TRAP1, PSMB2, TNS2, SSBP1, PA2G4, SSR4, CPT2, EIF3I, TPM1, RAB7A, EEF2, HSP90AA1,
TFIP11, APP, DNAJA4, AKAP8L, TTC1, ATAD3C, SQSTM1, FKBP4, NME2, DYNC1H1, UBE2D1, IARS1, NOMO3, RPL15, KBTBD7, CIP2A, ADRM1, SERBP1, AIFM1, PTK2, PARVB, EIF3B, AIMP2, CCT8, MYLK2,
NUBP2, RPL29, CALD1, SLC25A13, GTF3C1, DNAJB6, RPL19, MPP1, BAG4, CDC37, COX5A, GTPBP8, NDUFAF3, MAP3K7, CUL4B, IRS4, CBFB, ABL1, PHB2, UBC, CTCFL, STAM, XIAP, SLC39A7, NOP58,
IRF1, GTF3C5, TAB1, ASPH, HNRNPH1, TET3, MTHFD2, HUWE1, RFT1, S100A11, AVPR2, HAUS5, BAX, SACK1H, MAP3K2, NIPSNAP1, CSNK1A1, ACD, YWHAE, HM13, TRAF6, MITF, LLGL2, KPNB1, NHLRC1,
AGO2, RAE1, HYOU1, COX4I1, HSPA8, EPHX1, AMT, TOMM22, PDHA1, ATP5F1D, PPP2CB, LRRK2, SCRIB, EIF5A, RARS1, ATP5MF, UBE2L3, SUGT1, TUBA1B, HSPBP1, ARCN1, HNRNPK, FOXO1, PPP1CA, SDF2L1,
CYB5B, RAD18, PALS1, DNAAF4, MCMBP, C1QBP, RPL12, PSMA3, CHORDC1, DARS1, ARRB2, WDR6, RPL17, CARD11, KDELR2, PCBP2, TLR9, SGK1, EIF3H, STXBP2, TCP1, TIMM13, STK11, SDHA, NLRP12,
MPDZ, TMED2, PHKG2, PCYOX1, ABCE1, SCAMP3, VAT1, FKBP5, LPCAT1, HSP90AB1, RAPGEF2, TIMM23, BAG3, SEC24A
